Compound: ISOBOLDINE
Species: Homo sapiens
Database: DGIdb

Targets (6):
- HSD17B10 (hydroxysteroid 17-beta dehydrogenase 10): DTC
- MAPT (microtubule associated protein tau): DTC
- CYP2C19 (cytochrome P450 family 2 subfamily C member 19): DTC
- CASP1 (caspase 1): DTC
- RECQL (RecQ like helicase): DTC
- CYP2D6 (cytochrome P450 family 2 subfamily D member 6 (gene/pseudogene)): DTC
